Organism: Homo sapiens
Source: Harmonizome dataset DISEASES Text-mining Gene-Disease Association Evidence Scores
Set type: disease
Association: gene-disease associations from automated text-mining of biomedical literature
Measurement: association by text-mining

Genes (18):
PRL, TRH, GNRH1, GHRH, POMC, INS, AVP, CRH, SHBG, REN, GHRL, TRPC6, SLC5A8, HSD11B1, TPH1, DCT, HSD11B2, LEP

Set: hypothalamic disease
